microRNA set: GO0045597 positive regulation of cell differentiation
Species: Mus musculus
Database: miEAA, miRWalk GO mature

microRNAs (31):
- mmu-miR-103-3p
- mmu-miR-106b-5p
- mmu-miR-122-5p
- mmu-miR-124-3p
- mmu-miR-128-3p
- mmu-miR-133a-3p
- mmu-miR-15a-5p
- mmu-miR-16-5p
- mmu-miR-17-5p
- mmu-miR-181a-5p
- mmu-miR-199a-3p
- mmu-miR-19b-3p
- mmu-miR-1a-3p
- mmu-miR-20a-5p
- mmu-miR-214-3p
- mmu-miR-23a-3p
- mmu-miR-26a-5p
- mmu-miR-297a-5p
- mmu-miR-301b-3p
- mmu-miR-30e-5p
- mmu-miR-324-3p
- mmu-miR-340-5p
- mmu-miR-34b-5p
- mmu-miR-375-3p
- mmu-miR-425-5p
- mmu-mir-483
- mmu-miR-483-5p
- mmu-miR-541-5p
- mmu-miR-758-3p
- mmu-miR-7b-5p
- mmu-miR-9-5p
